Structure: retina blood vessel
Species: Mus musculus
Database: Alliance of Genome Resources curated wild-type expression
Identifier: EMAPA:36520
Parent terms: is a head blood vessel; part of retina; part of eye vasculature
Aspect: anatomical structure

Genes expressed here (20):
- Acta2 (actin alpha 2, smooth muscle, aorta): (TS28, immunohistochemistry) PMID:22354871; (TS28, immunohistochemistry) PMID:21852397; 1 more
- Ccm2l (cerebral cavernous malformation 2-like): (TS28, knock-in reporter) PMID:22898778
- Cdh5 (cadherin 5): (TS28, immunohistochemistry) PMID:28779009; (TS28, immunohistochemistry) PMID:30098998
- Cspg4 (chondroitin sulfate proteoglycan 4): (TS28, immunohistochemistry) PMID:21852397
- Dach1 (dachshund family transcription factor 1): (TS28, immunohistochemistry) PMID:28779009
- Dll4 (delta like canonical Notch ligand 4): (TS28, immunohistochemistry) PMID:24025447
- Fgd5 (FYVE, RhoGEF and PH domain containing 5): (TS28, RNA in situ) PMID:22328776
- Gja5 (gap junction protein, alpha 5): (TS28, knock-in reporter) PMID:26821948
- Hlx (H2.0-like homeobox): (TS28, RNA in situ) PMID:24764455
- Hspg2 (perlecan (heparan sulfate proteoglycan 2)): (TS28, immunohistochemistry) PMID:22222602
- Lamc1 (laminin, gamma 1): (TS28, immunohistochemistry) PMID:22222602
- Lamc3 (laminin gamma 3): (TS28, immunohistochemistry) PMID:22222602
- Mfsd2a (MFSD2 lysolipid transporter A, lysophospholipid): (TS28, immunohistochemistry) PMID:27008858
- Nrp1 (neuropilin 1): (TS28, immunohistochemistry) PMID:22364862
- Nrp2 (neuropilin 2): (TS28, immunohistochemistry) PMID:21852397
- Pald1 (phosphatase domain containing, paladin 1): (TS28, knock-in reporter) PMID:22354871
- Pecam1 (platelet/endothelial cell adhesion molecule 1): (TS28, immunohistochemistry) PMID:24025447; (TS28, immunohistochemistry) PMID:22222602; 3 more
- Prnd (prion like protein doppel): (TS28, immunohistochemistry) PMID:32895288
- Synj2bp (synaptojanin 2 binding protein): (TS28, immunohistochemistry) PMID:24025447
- Tjp1 (tight junction protein 1): (TS28, immunohistochemistry) PMID:30098998
